DBP (D-box binding PAR bZIP transcription factor)
Homo sapiens, ChEA3 tissue library, endocrine glands

Content: genes co-expressed with the factor in samples of this tissue

Co-expressed genes (300):
TRAV4, TRAV26-2, RP11-540D14.8, AC003002.6, ABCB5, AL022578.1, H3C11, PXT1, CTD-2224J9.8, TNMD, SLU7, H3C6, TRAT1, C12orf57, ZNF324B, MAGED4, AD000671.6, SOX10, HDC, FP325317.1, TRAV13-1, H2BC6, CH17-124M20.1, ICOS, PMS2P2,
RP11-475E11.9, C2CD4B, HMGB3P22, ADRB2, DIPK1C, ZNRF2P3, GTF2F2P2, CYCSP26, HNRNPCL3, OR10AE3P, CRCT1, BPIFA4P, LONRF2P2, SOX21, RP11-554D15.2, LRRC53, AC067940.1, HNRNPCL4, H2BC7, AC003002.4, BCRP8, AC026954.6, SMR3B, PMS2P7, SETP3,
FXYD1, SUPT20HL1, H2AC10P, TGM7, TRAV10, RP11-311D14.1, SGCG, CTD-2006C1.13, P2RY13, GNAT2, PITX2, FAM74A3, SAXO1, TLK1P1, TMPRSS5, OR2K2, RP11-54F2.1, ANKRD34C, ANKRD34A, RP11-720N19.1, AC011295.1, PPDPFL, MAB21L1, MYADML2, RP11-259G18.1,
FCF1P1, APOA5, LNP1, TMPRSS11E, H2AC12, CLCA1, DEFA4, TRBV10-3, RP11-723O4.6, HES1, ROPN1, CERS3, RP11-382B18.3, U91328.2, KLF1, FXYD3, RP4-614C10.1, SOX3, TREHP1, AC005077.8, HRCT1, ADRB1, RP11-336N8.3, RBM14-RBM4, RP11-797J4.1,
IL32, BTBD10P2, SEPTIN7P9, KLHL38, H2BC21, AC004386.4, CTD-3222D19.2, RP11-343C2.10, RFESD, APOA4, NCF1B, RPL13A, BNIP3P39, SNHG33, LOC100421166, UCP3, RPL12P2, CTC-441N14.4, CLC, TCF15, ASPN, RP4-791K14.2, PACSIN1, FBXO39, RNF39,
CSKMT, HOXA13, H2BC8, RP11-573M3.3, RP11-90E9.1, H3-7, TMEM107, AC004076.9, RP11-763B22.7, CIMAP1A, TAGAP, AC018755.18, WDR74, PCARE, KERA, TULP1, WBP1, GSC, LRRC14B, PLIN5, SOX2, SLC26A3, FOXA1, ASB2, HSD11B1,
CCNK, MYPN, WRAP53, RTL1, RP11-211G3.2, NOP58, RP11-195F19.5, TRIM80P, H2BC10, NKX2-3, H2AC25, C12orf42, H1-3, SUMO2P17, RPS6P7, H4C5, AC069368.3, ZBED8, PCDHB6, ITM2A, RPL21, ENPP7P2, CAPNS2, CDC42P1, MTCO1P48,
AC092570.3, BLTP3A, DEFA3, CEP83, H4C15, HLA-DRB4, C19orf81, NPM1P14, H2BC14, RANBP1, AC008694.3, CCR10, SMPX, NANOGNBP2, PMS2CL, TRIM13, SPRR3, EEF1A1P2, H4C16, SDR16C5, RP11-358L22.2, KRT6B, SNHG32, AL590762.11, CH17-270A2.2,
NTF4, RP11-3K24.3, SAMD13, LIN28AP1, SHF, ANKRD36BP1, DNAJB4, SIK1, RACK1, CLEC3B, HELQ, CTD-2554C21.1, ABRA, H2BC20P, ATF1, UST, H2BC11, RP11-301M17.1, CLDND2, TMEM71, RAB4B-EGLN2, ADCYAP1, TRO, TUBA5P, ZNF750,
PON3, PUS1, PAX7, AC104389.2, CRYBB3, H2AC19, RIN2, UBTFL8, UBAP2, EIF4A2, NPPC, SELENOW, ADGRF3, H2BC15, ARRDC2, PACSIN3, RP11-578F21.1, RPS2P45, RHOJ, AC008268.2, PLA2G2A, DNAJB12, GZMB, EGFLAM, RP4-613B23.5,
H2AJ, RPL4, SDR42E2, H4C11, PMS2P1, H4C13, MEOX2, GNL3, EMX2, SEMA6C, CAV3, VN1R83P, TEX22, RP11-701H24.9, H2BC3, NAP1L1P2, NDUFS7, TFAP2B, CSF3, ITPRID1, ELF5, ZGPAT, CITED4, EIF1AX, PI16,
RPS29, H2BC16P, CILP, CTD-3105H18.16, CDH15, LPAR6, EEF1B2, HES5, H2BP2, TMEM121B, ADCY9, NPM1P24, TMC5, CACNG1, AC099535.4, ANKRD2, RPL17, LIN37, ANGPTL7, SALL4P7, COX7C, GPD1, EAPP, CCAR1, CLEC9A
